Organism: Homo sapiens
Source: DGIdb

Targets (10):
- CYP3A4 (cytochrome P450 family 3 subfamily A member 4): DTC
- HTT (huntingtin): DTC
- CYP1A2 (cytochrome P450 family 1 subfamily A member 2): DTC
- ADRA1A (adrenoceptor alpha 1A): inhibitor; GuideToPharmacology, TEND, TdgClinicalTrial
- CYP2D6 (cytochrome P450 family 2 subfamily D member 6 (gene/pseudogene)): DTC
- CYP2C19 (cytochrome P450 family 2 subfamily C member 19): DTC
- ADRA1D (adrenoceptor alpha 1D): inhibitor; GuideToPharmacology, TEND, TTD, TdgClinicalTrial
- CYP2C9 (cytochrome P450 family 2 subfamily C member 9): DTC
- CYP3A5 (cytochrome P450 family 3 subfamily A member 5): PharmGKB
- ADRA1B (adrenoceptor alpha 1B): inhibitor; GuideToPharmacology, TEND, TdgClinicalTrial

Compound: TERAZOSIN
